Organism: Homo sapiens
Source: Enrichr library Rare Diseases AutoRIF ARCHS4 Predictions
Set type: genes associated with a disease
Resource: https://amp.pharm.mssm.edu/geneshot/

Genes (200):
GAS2L1, ARHGAP35, CDC42BPB, SH3GLB2, ARHGEF17, NHSL3, BAG6, MLLT6, KIF1C, ADIPOR2, GPR107, PNPLA6, ACTN4, BLTP2, JUP, ZC3H7B, NACC2, MAP4, CTNND1, BCL2L2, SLC38A10, SCRIB, ADAM15, RAB11FIP3, LAMB2,
CLUH, EIF4G1, TSPAN9, NUCB1, GNB1, SNX33, MAPK8IP3, ERF, CARM1, BTBD2, DLST, CHMP4B, DAB2IP, SH3PXD2A, ACADVL, SREBF2, CAST, ATRN, DGCR2, OGDH, NPLOC4, PHRF1, MEGF8, CLCN7, GAK,
SLC12A4, PRRC2B, ZMIZ2, SLC20A2, MAPKAPK2, ZBTB47, CAPNS1, ANXA11, CLPTM1, ZNF865, HDLBP, ZDHHC5, TOM1L2, NFE2L1, SKI, AKT1, ANAPC2, HTT, NDRG2, AGPAT3, BCAR1, SLC41A1, CAPN1, RP11-958N24.1, PRRC2A,
REXO1, NDST1, ATG9A, CIC, TMEM63B, MYH14, PLCH2, MPRIP, UPF1, ILRUN, CDK18, TMEM259, LRP10, MYO1C, TBC1D9B, SIN3B, TMBIM1, NFIC, INPPL1, ACIN1, INF2, CENPB, SUPT6H, TEF, EPS8L2,
H6PD, DAG1, SRCAP, MGAT4B, TAOK2, GRINA, PACSIN2, KDM5C, PIP5K1C, SLC9A1, RAB5B, MTSS2, ATN1, EPN1, DNM2, RRBP1, CAMTA2, PKD1, FURIN, PTPA, ADCY6, SLC25A23, BCL9L, NOP9, ATP2A2,
MAFK, SLC4A2, PRR12, CSNK1D, KIF13A, ZSWIM8, ANKRD52, NEURL4, WDTC1, CEP170B, NUMA1, INTS1, PRKCSH, SPTAN1, SYNPO, ZER1, DVL1, PPP1R12C, SCAF1, SYMPK, RAI1, TLE5, SRRM2, SBF1, ARFGAP1,
GNA11, GBF1, MFN2, ATP1A1, PRKACA, CNOT12, RUSF1, PDE4DIP, GIT1, USF2, PLEKHM2, TMEM127, PTPN23, FAM168B, MYO18A, PLXNB2, APP, COBL, MINK1, DVL3, NCOR2, ATXN7L3, PACSIN3, FLII, DNAJB2,
ADD1, SEPTIN9, PPARD, SEC16A, SMG5, TPCN1, SNTA1, ESRRA, ARHGEF11, KHNYN, NOMO1, ATXN2L, ACO2, FBRS, MOGS, SPTBN1, DNAJC5, TNRC18, PCNX3, SORT1, SLC39A7, NOMO2, SDF4, GANAB, RXRA

Set: Nonsyndromic hereditary sensorineural hearing loss
